# Hip Contracture

Organism: Homo sapiens
Source: DisGeNET, all sources
Class: Acquired Abnormality

Score 0.1 to 0.3 (33):
- ACTA1 (actin alpha 1, skeletal muscle)
- BIN1 (bridging integrator 1)
- COL2A1 (collagen type II alpha 1 chain)
- SLC26A2 (solute carrier family 26 member 2)
- HSPG2 (heparan sulfate proteoglycan 2)
- ITGA7 (integrin subunit alpha 7)
- MMP2 (matrix metallopeptidase 2)
- MYH3 (myosin heavy chain 3)
- MYL2 (myosin light chain 2)
- PTH1R (parathyroid hormone 1 receptor)
- RYR1 (ryanodine receptor 1)
- SLC6A9 (solute carrier family 6 member 9)
- MAP3K7 (mitogen-activated protein kinase kinase kinase 7)
- TNNT1 (troponin T1, slow skeletal type)
- TPM2 (tropomyosin 2)
- TPM3 (tropomyosin 3)
- TTN (titin)
- HACD1 (3-hydroxyacyl-CoA dehydratase 1)
- SPEG (striated muscle enriched protein kinase)
- ERLIN2 (ER lipid raft associated 2)
- KAT6B (lysine acetyltransferase 6B)
- ZBTB20 (zinc finger and BTB domain containing 20)
- MAP3K20 (mitogen-activated protein kinase kinase kinase 20)
- SELENON (selenoprotein N)
- TRPV4 (transient receptor potential cation channel subfamily V member 4)
- FKBP10 (FKBP prolyl isomerase 10)
- SLC10A7 (solute carrier family 10 member 7)
- PIGY (phosphatidylinositol glycan anchor biosynthesis class Y)
- PNPT1 (polyribonucleotide nucleotidyltransferase 1)
- ESCO2 (establishment of sister chromatid cohesion N-acetyltransferase 2)
- LGI4 (leucine rich repeat LGI family member 4)
- NALCN (sodium leak channel, non-selective)
- RNU4ATAC (RNA, U4atac small nuclear)

Score below 0.1, mostly text-mined (1):
- HLA-B (major histocompatibility complex, class I, B)

UMLS: C0019553
